Organism: Canis lupus familiaris
Source: Gene Ontology annotations
Aspect: biological process
Evidence codes: IBA biological aspect of ancestor; IEA electronic annotation; ISS sequence or structural similarity

Genes annotated directly (2):
- HSPA1A (heat shock protein 70): involved in, ISS; IBA
- HSPB1 (heat shock protein family B (small) member 1): involved in, IEA; IBA

Genes annotated directly: involved in, IBA; IEA (5):
HSPB2 CRYAA HSPA2 DNAJA4 HSPB6

Genes annotated directly: involved in, IEA (6):
- A0A8I3MLU2
- A0A8I3QHB2
- CRYAB (crystallin alpha B)
- DNAJB2 (DnaJ heat shock protein family (Hsp40) member B2)
- HSPD1 (heat shock protein family D (Hsp60) member 1)
- SDF2L1 (stromal cell derived factor 2 like 1)

Genes annotated directly: involved in, IBA (4):
HSPA14, HSPA9, LOC119873859, A0A8I3PNP8

GO term: protein refolding
The process carried out by a cell that restores the biological activity of an unfolded or misfolded protein, using helper proteins such as chaperones.
Identifier: GO:0042026
Parent terms: is a protein folding
